response to salt stress
Homo sapiens, miEAA, miRPathDB GO Biological process mature

microRNAs (3):
hsa-miR-100-5p, hsa-miR-214-3p, hsa-miR-5003-5p
